# PMC6480911-12864 2019 5654 MOESM3 ESM.xlsx-Feature-ATF3 2 ATF3

Organism: Homo sapiens
Source: Enrichr library Rummagene transcription factors
Set type: gene sets mined from supplementary tables of open-access papers
Resource: https://rummagene.com/

Genes (156):
AGA, AGT, ASAH1, ATF3, ATM, BATF, BCL11A, BCL3, BCLAF1, BDP1, BHLHE40, BRCA1, BRF1, BRF2, CAT, CCNT2, CEBPB, CGA, CHD2, CTBP2, CTCF, CTCFL, CTSG, DOCK11, E2F1,
E2F4, E2F6, EBF1, EGR1, ELF1, ELK4, EP300, ESR1, ESRRA, ETS1, FBN2, FLVCR2, FOS, FOSL1, FOSL2, FOXA1, FOXA2, GAA, GABPA, GATA1, GATA2, GATA3, GC, GCA, GCG,
GGCT, GGT1, GGT2P, GGT3P, GGTLC1, GGTLC2, GGTLC3, GLS, GLYAT, GTF2B, GTF2F1, GUCY2C, HDAC2, HMGN3, HNF4A, HNF4G, HSF1, IRF1, IRF3, IRF4, ITGA2B, JUN, JUND, KAT2A, MAFF,
MAFK, MAX, MEF2A, MEF2C, MPG, MXI1, NANOG, NANOGP1, NANOGP8, NELFE, NFE2, NFYA, NFYB, NR2C2, NR3C1, NRF1, PAX5, PBX3, PCYT1A, POLR2A, POLR3A, POU2F2, POU5F1, POU5F1B, PPARGC1A,
PRDM1, QPCT, RAD21, REST, RFX5, RXRA, SERPINA1, SETDB1, SFXN1, SIN3A, SIRT6, SIX5, SMARCA4, SMARCB1, SMARCC1, SMARCC2, SMC3, SP1, SPI1, SREBF1, SREBF2, SRF, STAT1, STAT2, STAT3,
SUPT20H, SUZ12, TAF1, TAF1L, TAF7, TAL1, TAT, TBP, TBX1, TBXT, TCF12, TCF7L2, TEAD1, TG, TGM2, THAP1, TRIM28, TSHZ1, UGT8, USF1, USF2, WRNIP1, XRCC4, YY1, ZBTB33,
ZBTB7A, ZEB1, ZNF143, ZNF263, ZNF274, ZZZ3

Study: PMC6480911
